# MCM3AP-AS1

Organism: Homo sapiens
Source: miEAA, NPInter mature

microRNAs (41):
hsa-miR-299-3p hsa-miR-488-3p hsa-miR-4735-5p hsa-miR-330-3p hsa-miR-211-3p hsa-miR-374a-3p hsa-miR-501-3p hsa-miR-320b hsa-miR-5590-3p hsa-miR-503-3p hsa-miR-204-3p hsa-miR-195-3p hsa-miR-320c hsa-miR-4770 hsa-miR-18b-5p hsa-miR-106a-3p hsa-miR-143-3p hsa-miR-142-3p hsa-miR-320d hsa-miR-502-5p hsa-miR-409-5p hsa-miR-376a-3p hsa-miR-224-5p hsa-miR-376b-3p hsa-miR-1298-5p
hsa-miR-4500 hsa-miR-376c-3p hsa-miR-16-1-3p hsa-miR-371a-3p hsa-miR-15b-5p hsa-miR-424-5p hsa-miR-4429 hsa-miR-340-5p hsa-miR-18a-3p hsa-miR-497-3p hsa-miR-21-3p hsa-miR-6088 hsa-miR-590-3p hsa-miR-4295 hsa-miR-374b-3p hsa-miR-19b-1-5p
